Organism: Mus musculus
Source: Alliance of Genome Resources disease annotations
Evidence codes: IEA electronic annotation

Associated genes (1):
- Fshr (follicle stimulating hormone receptor): implicated via orthology, IEA based on FSHR (Hsa)

Disease: ovarian dysgenesis 1
A 46 XX gonadal dysgenesis that has material basis in homozygous or compound heterozygous mutation in the gene encoding follicle-stimulating hormone receptor on chromosome 2p16.
Identifier: DOID:0080493
Synonyms: hypergonadotropic ovarian failure; ODG1; ovarian dysgenesis, hypergonadotropic, autosomal recessive; ovarian dysgenesis, hypergonadotropic, with normal karyotype; ovarian dysgenesis I
Parent terms: is a autosomal recessive disease; is a 46 XX gonadal dysgenesis
